ZNF438 (zinc finger protein 438)
Homo sapiens, ChEA3 tissue library, cervix

Content: genes co-expressed with the factor in samples of this tissue

Co-expressed genes (300):
RPL31P11, RP11-179H18.5, FTH1P4, RP5-859M6.1, HCST, SLAMF8, MTRNR2L13, RP11-745O10.4, ZNF684, SPP1, ARMCX7P, RP11-48B14.1, RP11-215A21.2, FOLR2, TLR5, ST3GAL6, ANKRD12, RP11-1046B16.1, RP11-7F17.1, NSRP1, CTC-398G3.2, FCGR1A, RPL32P34, HCLS1, TPRKB,
CYBB, ALDH8A1, NACA4P, IRF2, RHBG, PRLHR, KCNJ2, RPL15P2, TYROBP, RPL21P131, RPS4XP16, RPS27AP2, IGSF6, ZCCHC10, C1orf54, ARHGAP18, RP3-476K8.4, ZCCHC17, BLOC1S3, LYN, RPL35P2, RP3-340B19.2, AC092570.3, NCF4, XCL1,
RPL17-C18orf32, APOC1, CFAP68, GTF2IP11, BTK, CD163, CHRNA6, SLIRP, AIF1, GIMAP1, GZMB, CSTB, RP11-466F5.6, RPS17P5, RP11-346I3.2, PSMA2, CXCL14, RP1-102E24.1, XCL2, ST8SIA4, MTRNR2L3, SYTL3, SIRPG, RPF2, APOC1P1,
GPM6A, CHST9, PTPN22, HAMP, GSAP, NCALD, LRRC69, RPL26P31, HLA-DPA1, CIBAR1P2, RP4-612B15.2, ZNF90, CCR1, ATG3, PILRA, RP11-134K1.2, HMGN2P46, IL2RG, ZNF880, RP11-360O19.5, RP11-694O4.1, LCP2, ATP5F1E, CTD-2301A4.3, CD28,
CIROZ, NPC2, RBX1, WIPF3, RPL35P5, SIGLEC14, RP11-466F5.9, APOBEC3D, RNASE1, RPS23P1, ARHGAP15, RPL36A-HNRNPH2, ITGAX, GMFB, CIRSR, NOL7, CWC25, SHROOM4, MT1F, CD52, RP11-864N7.2, LILRA6, CDC40, LAMTOR3, ANKRD19P,
HRH2, RIT1, IL17A, FCHO2, MPP1, TLR2, LSM3, CRTAM, HLA-DMA, CLEC5A, BID, PTPRE, MTND1P23, FCER1G, RP11-14C10.2, GNLY, MTND4P30, VSTM1, CD84, USP8, COX17, LIMS1, TERB1, CYSTM1, LILRB4,
IFI30, S100B, ENAM, CTB-47B8.1, B3GAT2, RPL21P127, RP11-475C16.1, ATAD3C, PLEKHO1, RPL7P31, MILR1, FERMT3, RPF2P1, SOX11, AC069542.1, LSM6, RPL34, UQCR10, GLRX, GTF3C6, CTB-63M22.1, LCP1, ING3, LCMT2, NDUFA5,
SEC62, AC090498.1, LY96, FYB1, RP4-597J3.1, RP1-182O16.1, PARVG, AMPD3, RPS6P20, RP11-267J23.1, DCSTAMP, SERPINA1, RP3-455J7.3, AC016712.1, RP11-706O15.8, LAPTM5, CDHR4, TBXAS1, COX7A2, PLBD1, ALOX5AP, CTC-484M2.1, ESF1, ASAH1, RP11-69L16.5,
SDCCAG8, ATP5MG, RPL35P4, BMPR1B, ATP5PF, ARHGDIB, RPS12P28, ZNF273, RAMAC, RP11-405L18.4, RP11-347C18.1, RP11-45P15.2, COMMD6, MED31, ZPR1, CCL7, IBSP, RP11-314A20.1, RP11-244J10.1, CD58, TMEM35B, RNASEK-C17orf49, CSTA, POLR2K, RNF181,
RAB8B, NEUROD2, LRRC28, SH3BGRL3, PRRG3, ZNF302, PNPLA8, DDX25, B2M, GABARAPL2, AC019109.1, FPR3, SEC61G, HLA-DRB3, PIK3CG, SH3BGRL, RASSF2, LTA4H, LAX1, RASGRP4, TMBIM4, RPL24P2, SV2C, TMA7, RABGEF1,
NKG7, NMI, RP11-144L1.8, SIGLEC15, BNIP3P28, CD86, AC009245.3, CD14, RP11-100N21.1, C12orf71, C2orf80, RP11-1348G14.1, CLEC2B, PLGRKT, CRIPT, NEDD4L, RP11-832N8.1, CSF1R, THEMIS2, RP3-522P13.1, CCL22, MRPS33, ARHGAP25, APH1B, RASGEF1B,
RPL36AL, RPL3P4, AC068657.2, MOBP, PFDN1, RPL21P13, TIMM8B, AQP9, SRRM1, APOC4-APOC2, ZEB2, EVI2A, PSENEN, CFHR1, LILRB2, HLA-DQB1, RP11-553N16.1, TERF1, KGD4, JMJD1C, ATP5F1EP2, CKLF, MTCO1P22, UBXN11, MARCHF1
